Organism: Homo sapiens
Source: miEAA, miRWalk Pathways mature

microRNAs (42):
- hsa-miR-26b-5p
- hsa-miR-130b-3p
- hsa-miR-92a-3p
- hsa-miR-423-5p
- hsa-miR-589-3p
- hsa-miR-124-3p
- hsa-miR-17-5p
- hsa-miR-186-5p
- hsa-miR-148a-3p
- hsa-miR-101-3p
- hsa-miR-99a-5p
- hsa-miR-103a-3p
- hsa-miR-10a-5p
- hsa-miR-100-5p
- hsa-miR-128-3p
- hsa-miR-27a-3p
- hsa-miR-425-5p
- hsa-miR-484
- hsa-miR-1-3p
- hsa-miR-30a-5p
- hsa-miR-155-5p
- hsa-miR-7-5p
- hsa-miR-193b-3p
- hsa-miR-744-5p
- hsa-miR-92b-3p
- hsa-miR-27b-3p
- hsa-miR-19b-3p
- hsa-let-7e-5p
- hsa-miR-331-3p
- hsa-miR-324-5p
- hsa-let-7b-5p
- hsa-miR-335-5p
- hsa-miR-23a-3p
- hsa-miR-106a-5p
- hsa-miR-505-3p
- hsa-miR-98-5p
- hsa-miR-375-3p
- hsa-miR-21-5p
- hsa-miR-29c-3p
- hsa-miR-93-5p
- hsa-miR-16-5p
- hsa-miR-34a-5p

microRNA set: P04379 Beta3 adrenergic receptor signaling pathway
